Organism: Canis lupus familiaris
Source: Gene Ontology annotations
Aspect: biological process
Evidence codes: IEA electronic annotation; ISS sequence or structural similarity

Genes annotated directly (1):
- LEP (leptin): involved in, IEA; ISS

Genes annotated directly: involved in, IEA (21):
FLCN ARF5 RRAGA WDR24 MLST8 RPTOR RRAGD RRAGB FNIP1 TBK1 SEC13 LAMTOR3 LAMTOR1 A0A8I3RXC8 LAMTOR2 RRAGC F10 SLC38A9 HDAC3 LAMTOR4 SMCR8

Further genes annotated to more specific terms (33):
- A0A8I3N540
- A0A8I3PBX9
- ATP6AP1 (ATPase H+ transporting accessory protein 1)
- ATP6V0C (ATPase H+ transporting V0 subunit c)
- ATP6V0D1 (ATPase H+ transporting V0 subunit d1)
- ATP6V1A (ATPase H+ transporting V1 subunit A)
- ATP6V1D (ATPase H+ transporting V1 subunit D)
- CASTOR1 (cytosolic arginine sensor for mTORC1 subunit 1)
- CLEC16A (C-type lectin domain containing 16A)
- EP300 (E1A binding protein p300)
- FNIP2 (folliculin interacting protein 2)
- GPR137 (G protein-coupled receptor 137)
- GPR137B (G protein-coupled receptor 137B)
- GPR137C (G protein-coupled receptor 137C)
- KLHL22 (kelch like family member 22)
- LAMTOR5 (late endosomal/lysosomal adaptor, MAPK and MTOR activator 5)
- LOC102156380 (ragulator complex protein LAMTOR5-like)
- MAT2A (methionine adenosyltransferase 2A)
- MIOS (meiosis regulator for oocyte development)
- OGT (O-linked N-acetylglucosamine (GlcNAc) transferase)
- OTUB1 (OTU deubiquitinase, ubiquitin aldehyde binding 1)
- OTUD5 (OTU deubiquitinase 5)
- OTUD7B (OTU deubiquitinase 7B)
- PIP4P1 (phosphatidylinositol-4,5-bisphosphate 4-phosphatase 1)
- PRMT1 (protein arginine methyltransferase 1)
- RPS6KB1 (ribosomal protein S6 kinase B1)
- SAMTOR (S-adenosylmethionine sensor upstream of mTORC1)
- SESN2 (sestrin 2)
- SYK (spleen associated tyrosine kinase)
- USP32 (ubiquitin specific peptidase 32)
- USP4 (ubiquitin specific peptidase 4)
- WAC (WW domain containing adaptor with coiled-coil)
- WDR59 (WD repeat domain 59)

GO term: positive regulation of TOR signaling
Any process that activates or increases the frequency, rate or extent of TOR signaling.
Identifier: GO:0032008
Synonyms: positive regulation of target of rapamycin signaling pathway; positive regulation of target of rapamycin signalling pathway; positive regulation of TOR signaling pathway; positive regulation of TOR signalling pathway; up regulation of TOR signaling pathway; up-regulation of TOR signaling pathway
Parent terms: is a regulation of TOR signaling; is a positive regulation of intracellular signal transduction
Regulates: positively regulates TOR signaling
Child terms with annotated genes: positive regulation of TORC1 signaling (42); positive regulation of TORC2 signaling (3)
